# Arteriovenous Malformations, Cerebral

Organism: Homo sapiens
Source: Enrichr library DisGeNET
Set type: genes associated with a disease
Resource: https://www.disgenet.org

Genes (18):
ACVRL1, EGFR, ENG, EPHB4, F2, IL17RD, IL1B, IL1RN, IL6, ITGB8, JAG1, KRAS, MAP4K4, PREX2, SLPI, SMAD4, THBS1, VEGFA
